Organism: Mus musculus
Source: Mouse Genome Informatics, Mammalian Phenotype annotations of single-gene genotypes

Genes whose perturbation gives this phenotype (48):
- Tbx20 (T-box 20): Tbx20<tm1.1Rph>/Tbx20<tm1.1Rph> PMID:15843414
- Vangl2 (VANGL planar cell polarity 2): Vangl2<Lp>/Vangl2<Lp> PMID:14039372
- Nprl3 (nitrogen permease regulator-like 3): Nprl3<tm1.1Drhi>/Nprl3<tm1.1Drhi> PMID:22538705
- Slc35a3 (solute carrier family 35 (UDP-N-acetylglucosamine (UDP-GlcNAc) transporter), member 3): Slc35a3<em1(IMPC)Bay>/Slc35a3<em1(IMPC)Bay>
- Bicra (BRD4 interacting chromatin remodeling complex associated protein): Bicra<em1(IMPC)J>/Bicra<em1(IMPC)J>
- Slc35d1 (solute carrier family 35 (UDP-glucuronic acid/UDP-N-acetylgalactosamine dual transporter), member D1): Slc35d1<tm2b(EUCOMM)Hmgu>/Slc35d1<tm2b(EUCOMM)Hmgu>
- Ubap2l (ubiquitin-associated protein 2-like): Ubap2l<em1(IMPC)Bay>/Ubap2l<em1(IMPC)Bay>
- Psen1 (presenilin 1): Psen1<tm1Bdes>/Psen1<tm1Bdes> PMID:10421573
- Adamts1 (ADAM metallopeptidase with thrombospondin type 1 motif 1): Adamts1<em1(IMPC)Mbp>/Adamts1<em1(IMPC)Mbp>
- Grhl2 (grainyhead like transcription factor 2): Grhl2<m1Nisw>/Grhl2<m1Nisw> PMID:21377456
- Tusc3 (tumor suppressor candidate 3): Tusc3<em1(IMPC)J>/Tusc3<em1(IMPC)J>
- Hoxb4 (homeobox B4): Hoxb4<tm1Nrm>/Hoxb4<tm1Nrm> PMID:11518511; Hoxb4<tm1Nrm>/Hoxb4<+> PMID:11518511
- Hoxb2 (homeobox B2): Hoxb2<tm1Mrc>/Hoxb2<tm1Mrc> PMID:11518511
- Ascc1 (activating signal cointegrator 1 complex subunit 1): Ascc1<em1(IMPC)Bay>/Ascc1<em1(IMPC)Bay>
- Fgf9 (fibroblast growth factor 9): Fgf9<tm1b(KOMP)Wtsi>/Fgf9<tm1b(KOMP)Wtsi>
- Kdelr2 (KDEL (Lys-Asp-Glu-Leu) endoplasmic reticulum protein retention receptor 2): Kdelr2<em1(IMPC)Bay>/Kdelr2<em1(IMPC)Bay>
- Fkbp4 (FK506 binding protein 4): Fkbp4<em1(IMPC)Mbp>/Fkbp4<em1(IMPC)Mbp>
- Arhgap21 (Rho GTPase activating protein 21): Arhgap21<em1(IMPC)J>/Arhgap21<em1(IMPC)J>
- Ift56 (intraflagellar transport 56): Ift56<em1(IMPC)J>/Ift56<em1(IMPC)J>
- Nbea (neurobeachin): Nbea<em1(IMPC)Bay>/Nbea<em1(IMPC)Bay>
- Axin2 (axin 2): Axin2<tm1b(KOMP)Wtsi>/Axin2<tm1b(KOMP)Wtsi>
- Cdk20 (cyclin dependent kinase 20): Cdk20<em1(IMPC)Bay>/Cdk20<em1(IMPC)Bay>
- Ptov1 (prostate tumor over expressed gene 1): Ptov1<em1(IMPC)Bay>/Ptov1<em1(IMPC)Bay>
- Dnajb14 (DnaJ heat shock protein family (Hsp40) member B14): Dnajb14<em1(IMPC)J>/Dnajb14<em1(IMPC)J>
- Rexo1 (REX1, RNA exonuclease 1): Rexo1<em1(IMPC)J>/Rexo1<em1(IMPC)J>
- Rbm45 (RNA binding motif protein 45): Rbm45<em1(IMPC)J>/Rbm45<em1(IMPC)J>
- Tbc1d32 (TBC1 domain family, member 32): Tbc1d32<em1(IMPC)J>/Tbc1d32<em1(IMPC)J>
- Pcsk5 (proprotein convertase subtilisin/kexin type 5): Pcsk5<tm1b(KOMP)Mbp>/Pcsk5<tm1b(KOMP)Mbp>
- Clec16a (C-type lectin domain family 16, member A): Clec16a<em1(IMPC)J>/Clec16a<em1(IMPC)J>
- Ccn3 (cellular communication network factor 3): Ccn3<tm1Cabo>/Ccn3<tm1Cabo> PMID:18289368
- Ncoa2 (nuclear receptor coactivator 2): Ncoa2<em1(IMPC)Mbp>/Ncoa2<em1(IMPC)Mbp>
- Vps4a (vacuolar protein sorting 4A): Vps4a<tm1b(EUCOMM)Hmgu>/Vps4a<tm1b(EUCOMM)Hmgu>
- Strada (STE20-related kinase adaptor alpha): Strada<em1(IMPC)Bay>/Strada<em1(IMPC)Bay>
- Acat2 (acetyl-Coenzyme A acetyltransferase 2): Acat2<tm1b(KOMP)Wtsi>/Acat2<tm1b(KOMP)Wtsi>
- Tmem147 (transmembrane protein 147): Tmem147<em1(IMPC)J>/Tmem147<em1(IMPC)J>
- Tctn3 (tectonic family member 3): Tctn3<em1(IMPC)J>/Tctn3<em1(IMPC)J>
- Rab34 (RAB34, member RAS oncogene family): Rab34<tm1b(EUCOMM)Hmgu>/Rab34<tm1b(EUCOMM)Hmgu>
- Lrp1 (low density lipoprotein receptor-related protein 1): Lrp1<b2b1554Clo>/Lrp1<b2b1554Clo>
- Vars2 (valyl-tRNA synthetase 2, mitochondrial): Vars2<em1(IMPC)Bay>/Vars2<em1(IMPC)Bay>
- Vps37d (vacuolar protein sorting 37D): Vps37d<tm2b(EUCOMM)Wtsi>/Vps37d<tm2b(EUCOMM)Wtsi>
- Dnaaf3 (dynein, axonemal assembly factor 3): Dnaaf3<em1(IMPC)J>/Dnaaf3<em1(IMPC)J>
- Sppl3 (signal peptide peptidase 3): Sppl3<em1(IMPC)Bay>/Sppl3<em1(IMPC)Bay>
- Tspyl1 (testis-specific protein, Y-encoded-like 1): Tspyl1<em1(IMPC)J>/Tspyl1<em1(IMPC)J>
- Bmp1 (bone morphogenetic protein 1): Bmp1<em1(IMPC)Bay>/Bmp1<em1(IMPC)Bay>
- Pls3 (plastin 3 (T-isoform)): Pls3<em1Bult>/Pls3<em1Bult> PMID:37751738
- Efemp1 (epidermal growth factor-containing fibulin-like extracellular matrix protein 1): Efemp1<tm2Lmar>/Efemp1<tm2Lmar> PMID:17872905
- Rai14 (retinoic acid induced 14): Rai14<em1(IMPC)J>/Rai14<em1(IMPC)J>
- Shroom3 (shroom family member 3): Shroom3<m1Nisw>/Shroom3<m1Nisw>; Shroom3<em1(IMPC)Bay>/Shroom3<em1(IMPC)Bay>

Further genes annotated to more specific terms (109):
Adamts3, Aebp1, Ahdc1, Aip, Aldh1a2, Alx4, Amt, Arfgef2, Arhgap35, Atg16l1, Atxn1l, b2b1625Clo, b2b2362.2Clo, b2b2362Clo, b2b2588Clo, B9d2, Bmp2, Bmp4, Brd2, Cald1, Calr, Calu, Carm1, Ccp110, Cdkn1c,
Cfap53, Chuk, Col4a2, Cyp26a1, Dhx35, Efnb1, Fendrr, Flna, Flrt3, Foxc1, Furin, Gdf11, Gldc, Gli3, Gpc3, H13, Hic1, hlb550, Hoxa10, Hoxb, hubb, Ifng, Ift122, Ift140, Ift25,
Ift27, Igf2, Il6st, Irx1, Lncpint, Lpar4, Lrp2, Luzp1, m12Bei, Mab21l2, Map3k4, Marcks, Mbd4, Megf8, Mks1, Morc2a, Msh5, Msx1, Myh10, Nat8f5, Ndst1, Npat, Nr6a1, Nsun2, Nuak1,
Pdgfra, Pitx2, Podxl, Porcn, Prmt7, Psph, Ptch1, Ptk7, Rock1, Rpgrip1l, Rpl38, Runx1t1, Ryr1, Scrib, Sec24b, Sh3pxd2a, Slc12a5, Slc27a4, Slc32a1, Slit3, Smad1, Smad5, Smg9, Sox11, Specc1l,
Srd5a3, Syt1, Tcf15, Tfap2a, Tmem216, Trappc9, Trip11, Trp63, Yap1

Phenotype: abnormal body wall morphology
any structural anomaly of the external portion of an animal body comprised of ectoderm and mesoderm layers that encloses the body cavity
Identifier: MP:0003385
Parent terms: is a growth/size/body region phenotype
Child terms with annotated genes: abnormal abdominal wall morphology (89); abnormal ventral body wall morphology (21); thoracoschisis (18)
